autosomal dominant nonsyndromic deafness 13
Rattus norvegicus, Alliance of Genome Resources disease annotations

An autosomal dominant nonsyndromic deafness that is characterized by postlingual onset in the second decade of life with mid-frequency hearing loss and has material basis in mutation in the COL11A2 gene on chromosome 6p21.

Identifier: DOID:0110545
Synonyms: autosomal dominant deafness 13; AUTOSOMAL DOMINANT NONSYNDROMIC HEARING LOSS 13; DFNA13
Parent terms: is a autosomal dominant nonsyndromic deafness
Evidence codes: IEA electronic annotation

Associated genes (1):
- Col11a2 (collagen type XI alpha 2 chain): implicated via orthology, IEA based on COL11A2 (Hsa), Col11a2 (Mmu)
